Organism: Rattus norvegicus
Source: TISSUES (Jensen lab), knowledge channel; confidence from 1 to 5
Aspect: BrendaTissueOBO

Genes annotated directly: confidence 4, UniProtKB-RC (14):
- Ackr3 (atypical chemokine receptor 3)
- Ampd1 (adenosine monophosphate deaminase 1)
- Atp5f1a (ATP synthase F1 subunit alpha)
- Chrna1 (cholinergic receptor nicotinic alpha 1 subunit)
- Chrnb1 (cholinergic receptor nicotinic beta 1 subunit)
- Chrnd (cholinergic receptor nicotinic delta subunit)
- Chrne (cholinergic receptor nicotinic epsilon subunit)
- Hspb6 (heat shock protein family B (small) member 6)
- Hspb8 (heat shock protein family B (small) member 8)
- Musk
- Plcg2 (phospholipase C, gamma 2)
- Ralbp1 (ralA binding protein 1)
- Selenow-2
- Tp53inp2 (tumor protein p53 inducible nuclear protein 2)

Further genes annotated to more specific terms (54):
Abcc8, Acyp2, Agtr1a, Bgn, Bin1, Cacna1c, Cacng1, Camk2g, Cand2, Capn3, Cav3, Clcn1, Ece1, Eef2k, Ereg, F2r, Fbp2, Fkbp1a, Gale, Gpr176, Hk2, Hmmr, Hspb1, Itga7, Kcnd3,
Krt19, Mapk12, Mmp16, Msra, Mstn, Mybpc3, Mybph, Ncor1, Nos2, P2ry6, Padi2, Pard6a, Pdlim3, Pgam2, Phka1, Pln, Ppp1r14a, Prkar2a, Pvalb, Ryr1, S1pr2, Slc4a7, Slc8a1, Smad4, Sptan1,
Strbp, Trim55, Usp15, Usp2

Term: muscle
A body tissue consisting of long cells that contract when stimulated and produce motion.
Identifier: BTO:0000887
Parent terms: is a muscular system
Child terms with annotated genes: cardiac muscle (5); skeletal muscle (30); smooth muscle (22)
